Set: Filopodium membrane
Species: Homo sapiens
Database: Enrichr library Jensen COMPARTMENTS
Set type: proteins located in a subcellular compartment
Resource: http://compartments.jensenlab.org/

Genes (16):
ANTXR1, PALM, ITGA3, PDPN, MYO10, UTRN, ARF6, TTYH1, TBC1D10C, ITGAV, ITGB3, NF2, VASP, DMD, SYNE2, GAP43
